# increased circulating potassium level

Organism: Rattus norvegicus
Source: Rat Genome Database, Mammalian Phenotype annotations

greater than the normal concentration in the blood of this alkaline metallic element, the most abundant intracellular ion; anomalies in the extracellular (circulating) concentration have important implications for the function of excitable tissues, such as nerve and muscle

Genes whose perturbation gives this phenotype (2):
- Gla (galactosidase, alpha): PMID:29979634
- Kcnj1 (potassium inwardly-rectifying channel, subfamily J, member 1): PMID:23753405

Identifier: MP:0005627
Synonyms: increased blood potassium level
Parent terms: is a abnormal circulating potassium level; is a increased circulating mineral level
